Organism: Escherichia coli K-12
Source: Gene Ontology annotations
Aspect: molecular function
Evidence codes: IBA biological aspect of ancestor; IDA direct assay; IEA electronic annotation

Genes annotated directly (2):
- rlmL (fused 23S rRNA m(2)G2445 methyltransferase and 23S rRNA m(7)G2069 methyltransferase): enables, IDA PMID:22210896; IBA; IEA
- rsmG (16S rRNA m(7)G527 methyltransferase): enables, IDA PMID:17238915; IBA; IEA

GO term: rRNA (guanine-N7-)-methyltransferase activity
Catalysis of the reaction: S-adenosyl-L-methionine + rRNA = S-adenosyl-L-homocysteine + rRNA containing N7-methylguanine.
Identifier: GO:0070043
Parent terms: is a N-methyltransferase activity; is a rRNA (guanine) methyltransferase activity
